RNA-binding protein and cell line: SSB HepG2
Species: Homo sapiens
Database: ENCODE eCLIP, as collected in the RBP Gene Set Collection v1.0
Content: genes whose RNA carries reproducible eCLIP peaks of the protein in the named cell line

Bound RNAs (44):
PTCD3, GREB1, RMRP, SCARNA10, DHFR, UQCRC1, SNORD3B-1, SNORD13, MAP2K3, SNHG14, LLGL2, AGBL5, CTNNA1, TCOF1, GRTP1, EIF4A2, RPL23A, AFMID, EIF4A1, SNORD71, POLR1A, SNORD10, SENP3-EIF4A1, SNORD97, RN7SKP255,
RNU6ATAC, FTCD, TMEM107, VTRNA1-1, SNORD94, MIR3648-1, LINC01962, NCAPD2, NKD1, PRRC2B, AP1G1, EIF4G2, MTSS2, SNORD118, SNORD4A, SMIM1, RPPH1, SH2B1, HPN
